Relations of Homo sapiens TM6SF2 in MSigDB transcription factor motif sets, through Pathway Commons

TM6SF2 has its expression controlled by HNF4A.